Organism: Mus musculus
Source: Alliance of Genome Resources curated wild-type expression
Aspect: anatomical structure

Genes expressed here (12):
- Axl (AXL receptor tyrosine kinase): (TS28, knock-in reporter)
- Grik5 (glutamate receptor, ionotropic, kainate 5 (gamma 2)): (TS28, knock-in reporter)
- Cacng4 (calcium channel, voltage-dependent, gamma subunit 4): (TS28, knock-in reporter)
- B3galt2 (UDP-Gal:betaGlcNAc beta 1,3-galactosyltransferase, polypeptide 2): (TS28, knock-in reporter)
- Acta2: (TS25, immunohistochemistry) PMID:21948713
- Heyl (hairy/enhancer-of-split related with YRPW motif-like): (TS25, RNA in situ) PMID:11044625
- Mylk (myosin, light polypeptide kinase): (TS28, RNA in situ) PMID:11121372
- Tnc (tenascin C): (TS25, immunohistochemistry) PMID:8601035
- Mmp17 (matrix metallopeptidase 17): (TS28, knock-in reporter)
- Tgfbi (transforming growth factor, beta induced): (TS25, RNA in situ) PMID:10913330
- Efemp2 (epidermal growth factor-containing fibulin-like extracellular matrix protein 2): (TS28, knock-in reporter)
- Nkx6-1 (NK6 homeobox 1): (TS26, RNA in situ) PMID:10862150

Structure: trachea smooth muscle
Identifier: EMAPA:19192
Parent terms: is a respiratory system smooth muscle; part of trachea
Child terms with annotated genes: trachealis (1)
